# BL8108 (RAD54L2)

Organism: Homo sapiens
Source: Harmonizome dataset NURSA Protein Complexes
Set type: protein complex
Association: protein-protein complex associations by identification of protein in complex recovered using IP-MS
Measurement: protein complex by immuno-precipitation followed by mass spectrometry

Genes (542):
ACTB, ACTC1, ACTL6A, ADGRB3, ADGRF5, AHCY, AHSA1, AKAP8, AKAP8L, ALDOA, ALPI, ALYREF, ANLN, ANP32A, ANXA1, ANXA2, AP3S1, APEX1, API5, ARFGAP2, ARFGAP3, ARHGEF2, ARID2, ARL6IP4, ATG3,
ATG7, ATXN10, B4GALT4, BAZ1A, BCAS2, BCL7C, BHLHE40, BRD4, BRIX1, BUB3, BZW1, C19orf47, C4B, CACYBP, CAPZA1, CAPZB, CCDC124, CCT2, CCT3, CCT4, CCT6A, CCT7, CCT8, CDC42EP4, CDC5L,
CDC6, CDK7, CDK9, CEP170, CFAP20, CHD4, CHERP, CIP2A, CKAP5, CLASP1, CLASP2, CLIC1, CLTC, CMSS1, CNOT1, CNOT10, CNOT7, CNOT9, CNRIP1, COPA, COPG1, CPS1, CPSF6, CPSF7, CSE1L,
CSNK1A1, CSRP1, CTNND1, CTTN, DCD, DDB1, DDIT4, DDX17, DDX18, DDX19A, DDX20, DDX21, DDX27, DDX39A, DDX3X, DDX3Y, DDX42, DDX46, DDX47, DDX5, DDX52, DDX55, DEK, DHX15, DHX9,
DIAPH3, DIDO1, DIMT1, DKC1, DNAJA1, DNM2, DNMBP, DNMT1, DSG1, DSP, DYNC1I2, EBNA1BP2, ECT2, EEF1A1, EEF1A2, EEF1B2P3, EEF1D, EEF1G, EEF2, EFHD2, EFTUD2, EIF2S1, EIF3F, EIF3G, EIF4A1,
EIF4A2, EIF4A3, EIF4E2, EIF4G1, EIF5B, EIF6, ELAVL1, ELOA, EMG1, ENO1, ENO3, EPRS1, EPS15L1, EXOSC1, EXOSC10, EXOSC2, EXOSC4, EXOSC6, EXOSC7, EXOSC8, FASN, FBL, FEN1, FHL3, FIGNL1,
FIP1L1, FIRRM, FKBP15, FLNA, FTH1, FUBP1, FUBP3, FYTTD1, GAPDH, GAPVD1, GAR1, GARS1, GATAD2A, GATAD2B, GCN1, GNL3, GNL3L, GOLGA2, GOT2, GPI, GSTK1, GTF2B, GTF2F1, GTF2I, GTF3C1,
GTF3C2, GTF3C3, GTF3C5, H1-1, H1-10, H1-3, H1-6, HCFC1, HDAC1, HDGF, HEATR1, HELLS, HLTF, HMGB1, HMGB2, HMGB3, HNRNPA1, HNRNPA2B1, HNRNPAB, HNRNPC, HNRNPD, HNRNPF, HNRNPH1, HNRNPH2, HNRNPH3,
HNRNPK, HNRNPM, HNRNPR, HNRNPU, HNRNPUL1, HP1BP3, HRNR, HSP90AA1, HSP90AB1, HSP90B1, HSPA1B, HSPA1L, HSPA2, HSPA4, HSPA5, HSPA6, HSPA8, HSPA9, HSPB1, HSPD1, IARS1, ILF2, ILF3, IMPDH2, INF2,
INTS1, INTS3, INTS4, IPO5, IPO7, IPO9, IQGAP1, KANK3, KHDRBS1, KHSRP, KIF14, KIF22, KIF23, KIFC1, KPNA1, KPNA2, KPNB1, LDHA, LDHB, LDLRAP1, LMNA, LMNB1, LUC7L, LUC7L2, LYAR,
MAD1L1, MAGED2, MAP2K1, MAP2K2, MAP2K7, MAP4, MATR3, MBD3, MKI67, MOB1A, MPHOSPH6, MRGBP, MTA1, MTA2, MTREX, MYBBP1A, MYH9, MYO5C, NACA, NAP1L1, NAP1L4, NAT10, NDRG1, NELFA, NELFB,
NGDN, NIBAN2, NOL7, NOLC1, NOM1, NONO, NOP2, NOP56, NOP58, NOP9, NPM1, NR2F6, NSUN5, NUCLEOLIN, NUDC, NUDT21, NUMA1, NUP133, NUP153, NUP155, NUP160, NUP205, ORC6, P4HA1, P4HB,
PABPC1, PARP1, PATL1, PBRM1, PCBP1, PCBP2, PCMT1, PCNA, PDAP1, PDCD11, PDCD6, PDCD6IP, PDIA4, PDIA5, PDS5A, PDXDC1, PEBP1, PELP1, PFKP, PGAM1, PGAM5, PGK1, PHF10, PHGDH, PIAS2,
PKM, PKP3, PLIN3, PLOD3, PMVK, PNO1, POLDIP3, POLR1A, POLR1B, POLR1C, POLR1E, POLR1G, POU2F3, PPA1, PPFIBP2, PPIB, PPP1CB, PPP1CC, PPP2CA, PRDX1, PRDX2, PRDX4, PRDX6, PRKCSH, PRKDC,
PRPF19, PRPF8, PRRC2C, PSAT1, PSIP1, PSMB1, PSMC6, PSME3, PTBP1, PTP4A1, PUF60, PWP2, PYCR1, QKI, RAB33B, RACGAP1, RAD50, RAD54L2, RAN, RANGAP1, RBBP4, RBBP7, RBM10, RBM14, RBM15,
RBM25, RBM26, RBM28, RBM39, RBM4, RBMXL1, RCN1, RFC1, RFC2, RFC3, RFC4, RFC5, RFX5, RIC8A, RIF1, RIN1, RNASEH2A, RPL10, RPL10A, RPL11, RPL13, RPL13A, RPL14, RPL15, RPL17P39,
RPL18, RPL18A, RPL19, RPL21, RPL3, RPL36, RPL4, RPL6, RPL7, RPL7A, RPL8, RPL9, RPLP0, RPRD2, RPS2, RPS27A, RPS3, RPS3A, RPS4X, RPS4Y1, RPS6, RPS7, RPS8, RPS9, RPSA,
RRBP1, RRM2, RRN3, RRP1, RRP12, RRP1B, RSL1D1, RTF1, RUVBL1, RUVBL2, RXRB, RYR1, SAR1A, SCAF11, SCAF4, SCAF8, SCRIB, SEC13, SEC16A, SEPTIN2, SEPTIN9, SERPINB1, SET, SF3B1, SF3B2,
SF3B3, SFN, SFPQ, SHOC2, SLC5A8, SLTM, SMARCA2, SMARCA4, SMARCA5, SMARCB1, SMARCC1, SMARCC2, SMARCE1, SMC1A, SMC2, SMC3, SND1, SNRNP200, SNRNP40, SNRNP70, SNRPA, SNRPA1, SRSF7, STAT5A, SYMPK,
SYN3, SYNPO2, TAF10, TAF15, TAGLN2, TANC1, TARBP1, TARDBP, TBC1D9B, TBL1XR1, TBL3, TCOF1, TCP1, TKT, TMA16, TMPO, TOP1, TOP1MT, TOP2A, TOP2B, TPI1, TPM3, TPR, TPX2, TRIM21,
TRIM25, TRIM28, TRIP12, TRIP13, TRPM6, TRUB1, TUBA1B, TUBA3E, TUBB, TUBB2A, TUBB4B, TUBB6, TWF1, U2AF1, U2AF2, U2SURP, UBA1, UBA52, UBAP2L, UBE2K, UBE2Z, UBQLN1, UBQLN4, USO1, UTRN,
VIM, WAPL, WDR3, WDR36, WDR5, WDR74, WTAP, XPO1, XRCC6, YBX1, YKT6, YWHAB, YWHAE, YWHAG, YWHAQ, YWHAZ, ZNF749
